# histone acetyltransferase activity

Organism: Caenorhabditis elegans
Source: Gene Ontology annotations
Aspect: molecular function
Evidence codes: IBA biological aspect of ancestor; IDA direct assay; IEA electronic annotation; ISS sequence or structural similarity

Catalysis of the reaction: L-lysyl-[histone] + acetyl-CoA = N6-acetyl-L-lysyl-[histone] + CoA + H+.

Genes annotated directly (3):
- F30F8.10 (N-alpha-acetyltransferase 60;histone acetyltransferase): enables, IBA
- taf-1 (Bromo domain-containing protein;Transcription initiation factor TFIID subunit 1): enables, IEA; ISS PMID:14726532
- cbp-1 (Protein cbp-1): enables, IDA PMID:11751575; IDA PMID:16227593; IEA; IBA

Genes annotated directly: enables, IEA (12):
ZK1010.10, lsy-12, hat-1, C29F9.5, cbp-3, mys-1, pcaf-1, mys-4, cbp-2, C29F9.6, mys-2, C49F5.5

Further genes annotated to more specific terms (1):
- Y38A10A.7 (N-alpha-acetyltransferase 40)

Identifier: GO:0004402
Synonyms: histone acetylase activity; histone lysine acetyltransferase activity
Parent terms: is a protein-lysine-acetyltransferase activity; is a histone modifying activity
Child terms with annotated genes: histone H3 acetyltransferase activity (3); histone H4 acetyltransferase activity (5); histone H2A acetyltransferase activity (1)
